DND41
Homo sapiens, Harmonizome dataset CCLE Cell Line Gene Expression Profiles

cell line derived from haematopoietic_and_lymphoid_tissue (Cancer Cell Line Encyclopedia)

Set type: cell line
Association: gene-cell line associations by differential expression of gene across cell lines
Measurement: gene expression by microarray

High expression (675):
CD79A, TLX3, ZP1, ADARB2-AS1, CD7, MC5R, SMPD3, CD3E, TASP1, XPNPEP2, WT1, PLCH1, HDAC4, CD3D, SIT1, HIF1AN, LOC643733, CASP2, CISH, ARHGEF1, PUDP, GNA15, SASH3, PRKAR1B, NRF1,
HIVEP3, PRMT7, RAG1, LTB, AURKB, CCNF, GIMAP6, OSM, CD1B, SNX20, GBP4, POLG, SFMBT2, ATP6AP1L, HEMK1, PGK1, KANSL3, BCORP1, CASTOR1, USP39, BRME1, DCP2, ICOS, ZNF101, INCENP,
LINC01553, SRPK2, TRAF3IP2-AS1, EVL, SOCS1, MYO7B, ENPEP, GRAMD4, PSD4, INPP5K, H4C13, H3C3, PAFAH2, TMSB4Y, PRKCH, H3C7, CDPF1, MOV10, ADA, MAPKAPK3, NCAPH, FGD5, NLGN4X, GBP5, LOC100507600,
CD38, ZNF236, ZC4H2, GIMAP1, PTGDR2, CD99, GIMAP2, CTBP1, DTX1, ASF1B, NEIL3, CCDC138, ZNF18, LOC100505501, C16orf86, IGFBP2, LINC00226, SYCE2, CHST2, LINC01816, SBF1, PDE6D, PIK3R5, MTUS2, NOTCH1,
ZSCAN25, TFCP2, HCFC1, ARHGAP19, SLC35F3, PSMB10, SLA, CLEC4A, LOC728084, PTBP1, IGHV3-9, VIPR2, DGKA, TMEM107, STMN1, TBC1D22B, ZNRF1, MOB3A, RPPH1, IL2RG, TUBB, DENND2D, FAM53B, ACSS1, KIF22,
ALYREF, TPX2, SEPTIN1, AMBRA1, C22orf39, SUV39H1, PTPRCAP, MED30, TLE5, PLXND1, IL32, ADD1, RHNO1, C2CD4B, GIMAP7, LOC100506047, GINS1, TBCD, TTC16, ZNF71, P2RY4, H4C2, ELP5, H1-3, SELL,
NEMP2, CCDC61, GABRR3, NDST3, MPND, REPIN1, STK17B, RMI2, HASPIN, TDP1, MNMIP1, GM2A, PPP2R5D, ITK, ZC3H10, KDM3A, LOC100130503, GTSE1, TMEM217, ANKMY1, PIK3CD, NDRG3, ZMAT5, H2AC4, GMEB2,
RBM14, TRDC, MSI2, ADAMTS17, WDR83, SAP130, TDRKH, H6PD, CCND3, LRRC20, SEPTIN9, DHX35, RAP1GDS1, MYBL2, FHIT, LZTS1, VPS26B, TREML4, PATZ1, UBE2L6, DHX8, DCP1A, ZNF264, TESK1, RALY,
PDPR, SPNS3, ZNF497, KCNJ11, ZNF416, ABT1, FGR, MIR210HG, CD1E, VRK3, HIRIP3, ATG10, CTBP1-DT, ACADS, CTDP1, CD1A, CALM3, CORO1A, ANXA2R, ATF5, RBM15B, PIK3R6, ZNF585B, MKI67, ELOVL4,
TRBV7-8, LOC728743, GAB2, CYSLTR2, DOCK2, TSHR, NANP, TEX19, MED12, ZNF738, QRICH1, PAIP2, NUDT9P1, FUT2BP, ZBTB14, H4C5, CDCA5, IGHV1-2, PDE6B, CD3G, PRPS2, PPM1M, CD96, STAMBPL1, SNTG2,
KLHDC3, GMFG, COPS7B, RCBTB2, HNRNPF, PSME1, CAPSL, DPF2, LOC150051, RAD54L, UBASH3A, SPACA9, CDCA8, NDFIP2, ZNF512B, SAMD1, HNRNPUL2, ZNF32, BMPR1B, CDS2, ARID1A, C3orf18, TYMS, NONO, ADAM21,
CAPN10, CCDC167, CD99P1, LOC100630918, DUSP6, CHI3L2, ABHD14B, GAB3, TRAT1, TTTY15, ARL6IP6, ZCCHC3, MCM5, QTGAL, ZNF549, CCDC117, NSD2, AGER, CHTF8, LDLRAD4, HCG27, CARHSP1, EVI5L, SEPTIN6, BEND5,
CCL1, GPKOW, SFMBT1, PABPC4L, RAG2, KLF12, H2BC3, ARIH2OS, H3C2, DHX38, MXD3, SNRPA, GTSE1-DT, EDEM1, SHQ1, SMG9, TRBC2, CD247, PET100, ANKRD31, NCR3, ACAP1, NR2C2, ZNF653, TNRC6C,
RAD51, TAF6L, IGHV4-34, TRAV22, H2BC13, ZNF836, RXRB, LRRC18, SRCAP, RORB, ZBED3, POLDIP3, H3C11, ENO1-AS1, ZFP36L2, PLAGL2, PYM1, ZNF200, CCDC163, TINF2, GXYLT2, CD8B, RPA1, PLCG1, H2BC8,
PSMB2, GLI4, LINC00324, TAF4, NEIL2, RBM10, C21orf58, TRAF3IP2, TEDDM1, UBR7, SMIM24, SMARCD1, FDFT1, CARINH, CCNA2, ZNF490, CD244, RCC2, DCAF15, SAFB, APBB1IP, WAS, STAT4, H1-10, PLEKHO1,
USP44, LOC100128993, ARHGAP30, PPP4C, CWF19L1, MED28, IL7R, UGP2, TTC31, ZAP70, PHF6, FXYD6, AGO4, OXNAD1, HAR1A, CNOT6L, GNG2, KDM3B, ARHGAP4, PCBP1, USP11, HNRNPA3P1, KIRREL2, MCM7, DCK,
TREML2, SLC1A4, TUBA1B, GPR174, ZNF775, SGF29, CHMP7, GPSM3, SOCS2, ABCA17P, FZR1, TBC1D10C, FAAP20, LSM4, UBE2D3, CKLF, PRKCQ, H3C1, ZNF671, FAM76A, NFYA, AGBL5, TRAF6, MUTYH, FMNL1,
APOL4, LRCH4, NCBP3, CYFIP2, MCM3, PCIF1, ZNF501, PTTG2, APOL3, ZBTB45, PPP6R2, HMHB1, TMPO, LCT, H4C3, IGHV3-23, CFAP20, LPAR6, POLD1, MRPL2, GBE1, PSMA6, LINC01550, ELMOD3, OSBPL5,
ARPP21, FBXL19, PSD2, BUB1, TRMT2B, LCK, NICN1, AKNA, ITGB2, KLLN, FAM111A, RASA2, ZNF862, TCF19, CCDC83, CUL9, LZTFL1, ZBTB49, ATG4B, RANGRF, NCOA6, SH2D1A, GPX7, RCSD1, FGD3,
WDR86, PIM1, CRLF3, PRKD2, LOC729296, CCR8, GTPBP1, PTGER2, CEP85L, ZNF22-AS1, ZNF174, AURKC, MGC16142, IGLL1, TDRG1, STIM1, SYNRG, PPP1R35, WEE1, CDK2AP2, FYN, ZNF555, SNX17, C19orf73, CRADD,
CCR9, LRRC63, POLE, CCNI, ORC1, ATG13, FAM78A, TFDP2, NOD1, MIR646HG, MZT2B, PCGF5, ACOT8, VPS26C, NFATC3, MCM6, ABCC8, TRANK1, NPY4R, KCTD2, SETD1B, MED9, DEFA6, TOR2A, ARHGEF9,
ATP2A3, ZNF319, ZNF646, ESPL1, S1PR4, CCDC17, NARF, LAMB2P1, KDM2B, SEMA4D, ESS2, KCNC4, RFWD3, IRF1, LIG1, LEF1, C1orf174, DEDD, GIMAP8, USF1, NXF1, RAD51D, IKZF4, INTS15, MCM2,
ANKZF1, HP1BP3, NSMCE1, NDST2, RASAL3, JADE2, NPHP4, ATXN2L, FIRRM, SUGT1P3, AHDC1, TOX, LOC148696, MAX, ABTB1, YWHAH-AS1, GINS3, CALHM6, LOC100506286, UMODL1, GNB1L, AP1M1, TRAV24, RSBN1, CDT1,
OR2L13, WDR54, RPIA, MAZ, PITPNA, BTBD2, LRIF1, GLOD4, TICRR, OXSR1, SKA1, TEDC1, TAF8, UBE2I, PIP4K2B, ADARB2, DSCAML1, DEF6, RETN, PHF7, EPHB6, KDM5D, FMNL3, CCDC136, ZNF230,
C4orf46, ARHGAP15, APLN, IGHV1-69, ZNF691, MED16, PDE7A, KHDRBS1, SART1, MAPK7, H4C1, DNTT, DHH, GRAP2, GRK5, H2AC17, LOC100132356, KIF21B, GYPE, ELP6, HACE1, ZNF333, TESPA1, KDM8, POLR1H,
BRF1, PARVG, ARHGEF3, CHST11, TNFSF8, OAZ1, DPP4, VIPAS39, UBE3D, LOC100506379, SSBP3, ADA2, MTMR3, NCKAP5L, AIP, HNRNPL, TTC7A, IZUMO4, ZKSCAN7, CCDC28A, TERF2IP, PHF2, NDUFA2, CBFB, SZT2,
SPSB3, LCP1, AKT1, DVL2, SHKBP1, IKZF1, PARP16, CD2, MAL, RGS1, POLR2A, BCL11B, TBX21, PHF13, ASB12, HMGN4, EGLN3, NUP210, UBA7, SIRPG, SNIP1, MRPL57, CLK3, LINC01547, KHDC1

Low expression (258):
EIPR1, ECPAS, PRCP, ZCCHC14, ANXA5, NSAP11, SGMS1, SMAD5, SELENOK, TMEM106B, TMEM192, OAT, MUL1, SLC22A5, SPOPL, MSANTD3, SETD6, DDIAS, CSNK1G3, GGA2, TET2, OFD1, NT5DC3, VPS37C, TUFT1,
WSCD2, PLPPR1, CTNNA1, IGLV6-57, NT5DC2, GOLIM4, HEBP1, PIK3C2A, KLF10, ACVR2A, VCL, NPTN, MTX3, HDHD5, ATP6V0A1, IRS2, GLCE, ECI1, RIPK2, PRXL2C, ANKRD9, RIPPLY3, KIF21A, SLC25A43, EVI5,
SDAD1, GPT2, MEIS2, SOCS6, SWAP70, DKFZp434L192, ACAN, SPAG1, SPA17, DUSP3, SLC35F2, SLC25A13, CCDC47, HSPA4L, TPST1, EIF5B, PAX6, TYW2, NSMF, TLCD1, USP27X, EEF1E1, NT5DC1, NFE2L2, ASNS,
CEBPZ, SMAD1, AK1, DCBLD1, LOC1720, DHX32, L3MBTL3, DNAJC25, HNF4G, ACSL1, FNIP2, LAMC1, GJB6, TPSD1, PSEN2, PYCR1, MAPK12, DCDC2, ADCY9, GGH, PCDHGA10, ASPH, TST, USP8, MAP3K5,
CLCC1, ZC3H12C, KIF16B, ALDH3A2, FAR1, YIPF6, IL6ST, SPAG9, MTERF1, COPS2, FCHO2, SKIC3, CGRRF1, SLC25A4, HEATR5A, SEPTIN11, SPRYD7, LPGAT1, NEK6, CLCN5, PRKG2, UNC13B, AQP11, FNDC3B, CCDC112,
EPN2, DST, LINC00467, LOC100422737, NCKAP1, MYLIP, SNX25, SLC44A1, SFRP4, LOC100271832, RPL31, LGALSL, LGALS3, SMC6, KTN1, HIVEP1, FZD4, IMPACT, OTUD7B, CCDC50, HSP90B1, THEM4, SPECC1, PRKAR2A, SERPINA7,
SLC37A4, CD59, ODR4, AKAP9, CRISP3, AGTRAP, OSBPL9, PNMA8B, LOC400099, EMP2, SCFD1, LYST, PRKCD, TP53INP2, FUCA2, ALG2, NUDT16, TMEM17, KRT17, USP53, GATAD1, SEC11A, DNAJC2, LMNA, NETO2,
H2BC21, UGGT2, MPST, GOLGA4, TRIM45, GOLGB1, TTC14, CHCHD5, LGALS1, SCGB2A1, PLA2G12A, SAMHD1, THAP10, MUC12, FEZF2, LINC00687, EOGT, C11orf24, MYADM, ELL2, NACC2, IFT172, PRELID2, DTD1, FMNL2,
ZBTB38, SNX24, SRXN1, CAST, MYO6, PSAT1, SCML1, CSRP2, NOC3L, ADAM9, YAE1, RTL8A, STPG1, LATS2, DNASE1L1, TRIQK, CYP19A1, RCAN3, ENC1, PEX11A, TMTC3, LAPTM4B, CKB, SNX9, THBS4,
ARHGEF12, ZBTB7B, ST7, S100A6, TNPO1, PDLIM1, C17orf58, SMIM15, PHACTR2, ERRFI1, TRIO, CDCA7L, ATP9A, DDAH1, MAPRE3, SHCBP1L, HUS1, SNX14, TBC1D12, PTK2, ASH1L, MRPL32, DNM3, PRKAG2, EMC2,
TNFRSF21, PSG4, CRISP1, SGSH, TMEM64, ZNF112, IL36RN, NOL8
